microRNA set: ultradian rhythm (GO:0007624)
Species: Homo sapiens
Database: miEAA, GO Annotations indirect mature

microRNAs (16):
- hsa-miR-1265
- hsa-miR-1286
- hsa-miR-143-5p
- hsa-miR-193b-3p
- hsa-miR-3665
- hsa-miR-376c-3p
- hsa-miR-3944-5p
- hsa-miR-4464
- hsa-miR-4666a-5p
- hsa-miR-4722-5p
- hsa-miR-4748
- hsa-miR-4764-5p
- hsa-miR-5087
- hsa-miR-657
- hsa-miR-8068
- hsa-miR-873-5p
